# axon midline choice point recognition (GO:0016199)

Organism: Mus musculus
Source: miEAA, GO Annotations indirect mature

microRNAs (22):
- mmu-miR-15a-5p
- mmu-miR-20a-5p
- mmu-miR-200b-3p
- mmu-miR-758-3p
- mmu-miR-136-5p
- mmu-miR-148a-3p
- mmu-miR-9-5p
- mmu-miR-30e-5p
- mmu-miR-181a-5p
- mmu-miR-223-3p
- mmu-miR-135a-5p
- mmu-miR-541-5p
- mmu-miR-301b-3p
- mmu-miR-340-5p
- mmu-miR-297a-5p
- mmu-miR-152-3p
- mmu-miR-148b-3p
- mmu-miR-19b-3p
- mmu-miR-17-5p
- mmu-miR-106a-5p
- mmu-miR-3065-5p
- mmu-miR-16-5p
